Organism: Rattus norvegicus
Source: Gene Ontology annotations
Aspect: biological process
Evidence codes: IEA electronic annotation; ISO sequence orthology; ISS sequence or structural similarity

Genes annotated directly (8):
- Cgas (cyclic GMP-AMP synthase): acts upstream of or within, ISO
- Irf8 (interferon regulatory factor 8): involved in, IEA; ISO
- Pbld1 (phenazine biosynthesis-like protein domain containing 1): involved in, ISS; ISO
- Pola1 (DNA polymerase alpha 1, catalytic subunit): involved in, ISS; ISO
- Tbk1 (TANK-binding kinase 1): involved in, IEA; ISO
- Traf3 (Tnf receptor-associated factor 3): involved in, IEA
- Trex1 (three prime repair exonuclease 1): acts upstream of or within, ISO
- Trim56 (tripartite motif containing 56): involved in, IEA

Further genes annotated to more specific terms (132):
- Acod1 (aconitate decarboxylase 1)
- Arrdc4 (arrestin domain containing 4)
- Atg12 (autophagy related 12)
- Atg5 (autophagy related 5)
- Atg9a (autophagy related 9A)
- Banf1 (barrier to autointegration nuclear assembly factor 1)
- Cactin (cactin, spliceosome C complex subunit)
- Cd14 (CD14 molecule)
- Chuk (component of inhibitor of nuclear factor kappa B kinase complex)
- Clec12a (C-type lectin domain family 12, member A)
- Crebbp (CREB binding lysine acetyltransferase)
- Ctps1 (CTP synthase 1)
- Cul3 (cullin 3)
- Ddx3x (DEAD-box helicase 3, X-linked)
- Ddx56 (DEAD-box helicase 56)
- Dhx33 (DEAH-box helicase 33)
- Dhx35 (DEAH-box helicase 35)
- Dhx36 (DEAH-box helicase 36)
- Dhx58 (DEXH-box helicase 58)
- Dhx9 (DExH-box helicase 9)
- ENSRNOG00000065699
- Flt3 (Fms related receptor tyrosine kinase 3)
- G3bp1 (G3BP stress granule assembly factor 1)
- Gapdh (glyceraldehyde-3-phosphate dehydrogenase)
- Garin5a (golgi associated RAB2 interactor 5A)
- Gbp7 (guanylate binding protein 7)
- Gpatch3 (G patch domain containing 3)
- Gsk3b (glycogen synthase kinase 3 beta)
- Havcr2 (hepatitis A virus cellular receptor 2)
- Hmgb1 (high mobility group box 1)
- Hmgb2 (high mobility group box 2)
- Hmgb2l1 (high mobility group box 2-like 1)
- Hmgb2l2 (high mobility group box 2 like 2)
- Hsp90aa1 (heat shock protein 90 alpha family class A member 1)
- Hspd1 (heat shock protein family D (Hsp60) member 1)
- Hspd1l1 (heat shock protein family D (Hsp60) member 1 like 1)
- Ifih1 (interferon induced with helicase C domain 1)
- Ifnar1 (interferon alpha and beta receptor subunit 1)
- Ift54 (intraflagellar transport 54)
- Ikbke (inhibitor of nuclear factor kappa B kinase subunit epsilon)
- Ilrun (inflammation and lipid regulator with UBA-like and NBR1-like domains)
- Irak1 (interleukin-1 receptor-associated kinase 1)
- Irf1 (interferon regulatory factor 1)
- Irf2 (interferon regulatory factor 2)
- Irf3 (interferon regulatory factor 3)
- Irf5 (interferon regulatory factor 5)
- Irf7 (interferon regulatory factor 7)
- Irgm (immunity-related GTPase M)
- Isg15 (ISG15 ubiquitin-like modifier)
- Kat8 (lysine acetyltransferase 8)
- Klhl22 (kelch-like family member 22)
- Kpna2 (karyopherin subunit alpha 2)
- Kpna2l1 (karyopherin subunit alpha 2 like 1)
- Mavs (mitochondrial antiviral signaling protein)
- Mir21 (microRNA 21)
- Mir26b (microRNA 26b)
- Mmp12 (matrix metallopeptidase 12)
- Morc3 (MORC family CW-type zinc finger 3)
- Mphosph8 (M-phase phosphoprotein 8)
- Myd88 (MYD88, innate immune signal transduction adaptor)
- Nlrc3 (NLR family, CARD domain containing 3)
- Nlrx1 (NLR family member X1)
- Nmb (neuromedin B)
- Nmbr (neuromedin B receptor)
- Nmi (N-myc (and STAT) interactor)
- Nploc4 (NPL4 homolog, ubiquitin recognition factor)
- Oas1a (2'-5' oligoadenylate synthetase 1A)
- Oas2 (2'-5' oligoadenylate synthetase 2)
- Oas3 (2'-5'-oligoadenylate synthetase 3)
- Peli3 (pellino E3 ubiquitin protein ligase family member 3)
- Plcg2 (phospholipase C, gamma 2)
- Polr3a (RNA polymerase III subunit A)
- Polr3b (RNA polymerase III subunit B)
- Polr3c (RNA polymerase III subunit C)
- Polr3d (RNA polymerase III subunit D)
- Polr3f (RNA polymerase III subunit F)
- Polr3g (RNA polymerase III subunit G)
- Pphln1 (periphilin 1)
- Ppm1b (protein phosphatase, Mg2+/Mn2+ dependent, 1B)
- Pqbp1 (polyglutamine binding protein 1)
- Ptpn11 (protein tyrosine phosphatase, non-receptor type 11)
- Ptpn22 (protein tyrosine phosphatase, non-receptor type 22)
- Ptprs (protein tyrosine phosphatase, receptor type, S)
- Pycard (PYD and CARD domain containing)
- Qki (QKI, KH domain containing RNA binding)
- Rab2b (RAB2B, member RAS oncogene family)
- Rbx1 (ring-box 1)
- Rel (REL proto-oncogene, NF-kB subunit)
- Relb (RELB proto-oncogene, NF-kB subunit)
- Rhot1 (ras homolog family member T1)
- Rig1 (RNA sensor RIG-1)
- Riok3 (RIO kinase 3)
- Rnf125 (ring finger protein 125)
- Rnf135 (ring finger protein 135)
- Rnf216 (ring finger protein 216)
- Setd2 (SET domain containing 2, histone lysine methyltransferase)
- Siglec1 (sialic acid binding Ig like lectin 1)
- Sirpa (signal-regulatory protein alpha)
- Stat1 (signal transducer and activator of transcription 1)
- Stat4 (signal transducer and activator of transcription 4)
- Sting1 (stimulator of interferon response cGAMP interactor 1)
- Syk (spleen associated tyrosine kinase)
- Tank (TRAF family member-associated NFKB activator)
- Tasor2 (transcription activation suppressor family member 2)
- Ticam1 (TIR domain containing adaptor molecule 1)
- Ticam2 (TIR domain containing adaptor molecule 2)
- Tirap (TIR domain containing adaptor protein)
- Tlr2 (toll-like receptor 2)
- Tlr3 (toll-like receptor 3)
- Tlr4 (toll-like receptor 4)
- Tlr7 (toll-like receptor 7)
- Tlr8 (toll-like receptor 8)
- Tlr9 (toll-like receptor 9)
- Tomm70 (translocase of outer mitochondrial membrane 70)
- Tradd (TNFRSF1A-associated via death domain)
- Traf3ip3 (TRAF3 interacting protein 3)
- Traf6 (TNF receptor associated factor 6)
- Traip (TRAF-interacting protein)
- Trim15 (tripartite motif containing 15)
- Trim27 (tripartite motif-containing 27)
- Trim28 (tripartite motif-containing 28)
- Trim65 (tripartite motif-containing 65)
- Tyrobp (transmembrane immune signaling adaptor Tyrobp)
- Uap1 (UDP-N-acetylglucosamine pyrophosphorylase 1)
- Ufd1 (ubiquitin recognition factor in ER associated degradation 1)
- Usp22 (ubiquitin specific peptidase 22)
- Xaf1 (XIAP associated factor 1)
- Xiap (X-linked inhibitor of apoptosis)
- Yy1 (YY1 transcription factor)
- Zbtb20 (zinc finger and BTB domain containing 20)
- Zc3hav1 (zinc finger CCCH-type containing, antiviral 1)
- Zcchc3 (zinc finger CCHC-type containing 3)

GO term: regulation of type I interferon production
Any process that modulates the frequency, rate, or extent of interferon type I production. Type I interferons include the interferon-alpha, beta, delta, episilon, zeta, kappa, tau, and omega gene families.
Identifier: GO:0032479
Synonyms: regulation of type I IFN production
Parent terms: is a regulation of cytokine production
Regulates: regulates type I interferon production
Child terms with annotated genes: negative regulation of type I interferon production (48); positive regulation of type I interferon production (89); regulation of interferon-alpha production (35); regulation of interferon-beta production (69)
